GPR156
Homo sapiens, Enrichr library BioPlex 2017

Set type: proteins that physically interact with the named protein or belong to its complex
Resource: http://bioplex.hms.harvard.edu/

Genes (69):
- PHTF1 (putative homeodomain transcription factor 1)
- ANAPC4 (anaphase promoting complex subunit 4)
- SNX27 (sorting nexin 27)
- ZNF627 (zinc finger protein 627)
- ZMYM1 (zinc finger MYM-type containing 1)
- ACAD11 (acyl-CoA dehydrogenase family member 11)
- TIFA (TRAF interacting protein with forkhead associated domain)
- MAPK14 (mitogen-activated protein kinase 14)
- AMPD2 (adenosine monophosphate deaminase 2)
- SNX33 (sorting nexin 33)
- CSNK1G3 (casein kinase 1 gamma 3)
- CDC23 (cell division cycle 23)
- NFKBIL1 (NFKB inhibitor like 1)
- AP2A2 (adaptor related protein complex 2 subunit alpha 2)
- RPUSD2 (RNA pseudouridine synthase domain containing 2)
- VANGL1 (VANGL planar cell polarity protein 1)
- SNRNP200 (small nuclear ribonucleoprotein U5 subunit 200)
- RNF138 (ring finger protein 138)
- ZNF444 (zinc finger protein 444)
- ZNF696 (zinc finger protein 696)
- ANAPC1 (anaphase promoting complex subunit 1)
- PIP5K1A (phosphatidylinositol-4-phosphate 5-kinase type 1 alpha)
- GTF3C1 (general transcription factor IIIC subunit 1)
- ANAPC5 (anaphase promoting complex subunit 5)
- NOS1AP (nitric oxide synthase 1 adaptor protein)
- PHTF2 (putative homeodomain transcription factor 2)
- PRPF6 (pre-mRNA processing factor 6)
- KAT5 (lysine acetyltransferase 5)
- ZNF564 (zinc finger protein 564)
- AGAP3 (ArfGAP with GTPase domain, ankyrin repeat and PH domain 3)
- OBSL1 (obscurin like cytoskeletal adaptor 1)
- KANSL2 (KAT8 regulatory NSL complex subunit 2)
- PLCD3 (phospholipase C delta 3)
- SLC4A7 (solute carrier family 4 member 7)
- VANGL2 (VANGL planar cell polarity protein 2)
- TYW1 (tRNA-yW synthesizing protein 1 homolog)
- AP2A1 (adaptor related protein complex 2 subunit alpha 1)
- PER1 (period circadian regulator 1)
- THAP12 (THAP domain containing 12)
- PRKCI (protein kinase C iota)
- PHLDB3 (pleckstrin homology like domain family B member 3)
- TRAF7 (TNF receptor associated factor 7)
- ZNF460 (zinc finger protein 460)
- MCRS1 (microspherule protein 1)
- PRPF8 (pre-mRNA processing factor 8)
- SULF2 (sulfatase 2)
- ZNF574 (zinc finger protein 574)
- PLD1 (phospholipase D1)
- ZBTB1 (zinc finger and BTB domain containing 1)
- ZZEF1 (zinc finger ZZ-type and EF-hand domain containing 1)
- ZNHIT2 (zinc finger HIT-type containing 2)
- TYK2 (tyrosine kinase 2)
- JPH1 (junctophilin 1)
- SHQ1 (SHQ1, H/ACA ribonucleoprotein assembly factor)
- TP53 (tumor protein p53)
- STX8 (syntaxin 8)
- ARRB2 (arrestin beta 2)
- PLD2 (phospholipase D2)
- ECD (ecdysoneless cell cycle regulator)
- PEX14 (peroxisomal biogenesis factor 14)
- SCML1 (Scm polycomb group protein like 1)
- AP1B1 (adaptor related protein complex 1 subunit beta 1)
- FARP2 (FERM, ARH/RhoGEF and pleckstrin domain protein 2)
- TSSC4 (tumor suppressing subtransferable candidate 4)
- AP2M1 (adaptor related protein complex 2 subunit mu 1)
- PDCD2L (programmed cell death 2 like)
- POLR2A (RNA polymerase II subunit A)
- PPP2R3B (protein phosphatase 2 regulatory subunit B''beta)
- CDC16 (cell division cycle 16)
